OR2W1 (Homo sapiens): relations recorded in curated interaction databases

OR2W1 interacts with APP (BioGRID) [PMID 21244100, 21832049].